microRNA set: SSBP4
Species: Homo sapiens
Database: miEAA, miRTarBase mature

microRNAs (11):
hsa-miR-1915-5p, hsa-miR-224-3p, hsa-miR-3163, hsa-miR-3662, hsa-miR-5007-5p, hsa-miR-502-5p, hsa-miR-522-3p, hsa-miR-6830-3p, hsa-miR-6841-3p, hsa-miR-6854-3p, hsa-miR-924
